Organism: Homo sapiens
Source: ChEA3, GTEx co-expression library
Content: the 300 genes whose expression follows the factor's most closely across GTEx samples

Co-expressed genes (300):
LINC02454, STEAP1B, LINC01204, RPSAP52, RFX8, DCBLD2, TNPO1-DT, LINC00517, MYOSLID, NT5E, INSYN2B, FGF5, IKBIP, COL6A3, ULBP3, HS3ST3A1, LOXL2, MPP4, IGF2BP2, LINC00941, TRAM2, KDELR3, LINC00707, LINC01775, ADAM9,
TGFBI, GNPNAT1, CD109, LINC01119, KIF20A, ANXA2, CCBE1, IGF2BP3, GPX8, YIPF5, CXCL5, SPRY4-AS1, LINC01085, LOX, DEPDC1, STEAP1, PLOD2, RCN3, PIMREG, HAS2, FOXD1, IFNE, MME, DKK1, ECT2,
EMC1, SPDL1, KIF23, OR7E12P, CALU, SERPINE1, WNT5A, HERC4, MIR221, NECTIN3, COL1A2, HMGA1, PSG1, PCDHGA11, ADAMTS6, MT1L, CKAP2L, DEPDC1-AS1, SKA3, CENPI, FOXC2-AS1, EIF2AK4, GNAS-AS1, LINC01910, ASPM,
LINC00619, LINC00525, PRR11, FKBP10, LINC01117, KIF4A, SCARNA22, SHCBP1, RCN1, LMNB2, CLEC11A, ASCC3, IGF2BP1, MELK, CEP55, ARHGAP11A, LINC00960, TNFRSF10D, CCNB1, LGALS1, RDUR, TFPI2, LINC00601, CKAP4, CENPE,
LNCOG, GARS1, KIF20B, GTF2H3, ARSJ, FBN1, PLOD1, CHML, CENPF, PAPPA, GCNT1, ALDH1L2, AGAP2-AS1, FAP, FANCB, DSEL, KIF14, ERCC6L, TNPO1, TWIST1, ADAM12, HTR7P1, SEPTIN11, NCAPG2, PRKDC,
HOXC-AS3, SPOCD1, LINC01483, DTYMK, HIF1A, CIP2A, OPN3, NEIL3, LINC00595, TWIST2, BCL2L2-PABPN1, CHEK1, PRC1, APCDD1L-DT, CCDC80, PCDHGB4, TPX2, TK1, DCBLD1, LINC01111, POGLUT2, BIRC5, PSG9, RECQL, PSG2,
CDK15, FRMD6, FKBP14, SRGAP1, CKAP2, CCNA2, FN1, SNORD17, CUL4B, OR1J4, RRAS2, PUS7L, GREM1, GPR176, RAET1E-AS1, FOXM1, IQGAP3, SNAPC1, COL1A1, EPRS1, DIAPH3, NDC80, ABL2, XPOT, RARS1,
KCNK2, TPM4, TAF1B, ERCC2, TRNP1, CLSPN, SLC35B2, RPL13AP20, LY6K, SWINGN, TICAM2, COL5A2, AXL, EXT2, C8orf48, LINC01426, LINC02015, RUVBL1, CNIH1, MGAT2, DLGAP5, STT3A, POLE2, UGGT1, EXO1,
GINS4, CMKLR2, PRR16, PSG5, RAI14, TUBB, POFUT1, YY2, HIF1A-AS1, RNASEH2A, MIR199A2, STXBP5, ANXA5, GTSE1, SMURF2, HOXC8, POP1, ZNF215, ULBP1, MMP1, GANAB, VGLL3, TRAM1, FKTN, NCAPG,
MYOF, POMK, EDA2R, P3H1, WNT5B, PCOLCE, HMMR, TSSC2, MSANTD3, CDC6, OR1J2, CHAMP1, PCDHGA12, DCAF13, ULBP2, NCBP1, SMC2, CENPK, GNB4, SSR3, SUCLG2-DT, SSB, RPL22L1, SPC25, SNAI2,
DIRC1, LNCTAM34A, CENPA, SPC24, MT2A, GDF5, GOPC, ADAMTSL1, GART, KIF18A, ABCE1, OR2AG2, DARS2, PTX3, COPA, GAS6-DT, CTHRC1, KIF11, CDC20, TRIP13, PLOD3, CLMP, COPB1, OSTC, BRIX1,
ZNF695, SKA1, WDHD1, TMSB10, PCDH18, EPG5, WASHC5, TARS1, SLC20A1, ADAM10, RUNX2, TRPA1, ITGB1, FBN2, AURKA, PCLAF, P3H4, MED1, PPBPP2, NUP37, FBXO5, LINC00607, DCUN1D5, MCM10, PDIA6

Transcription factor: HMGA2 (high mobility group AT-hook 2)
